acute lymphoblastic leukemia
Drosophila melanogaster, Alliance of Genome Resources disease annotations

A acute leukemia that is characterized by over production of lymphoblasts.

Identifier: DOID:9952
Synonyms: acute lymphoblastic leukaemia; acute lymphoblastic leukemia, adult; acute lymphoblastic leukemia, L1; acute lymphoblastic leukemia, L2; acute lymphoblastic leukemia, Philadelphia-positive; acute lymphocytic leukaemia
Parent terms: is a acute leukemia
Child terms with annotated genes: childhood acute lymphocytic leukemia (2); B-cell acute lymphoblastic leukemia (43); T-cell acute lymphoblastic leukemia (18); adult acute lymphocytic leukemia (2)
Evidence codes: IEA electronic annotation

Associated genes (114):
- achi (achintya): implicated via orthology, IEA based on CUP9 (Sce)
- Bhmt (Betaine-homocysteine S-methyltransferase): implicated via orthology, IEA based on MTR (Hsa)
- CG10226 (uncharacterized protein): implicated via orthology, IEA based on ABCB1 (Hsa)
- CG10621 (uncharacterized protein): implicated via orthology, IEA based on MTR (Hsa)
- CG14882 (uncharacterized protein): implicated via orthology, IEA based on MTRR (Hsa)
- CG31294 (uncharacterized protein): implicated via orthology, IEA based on TTC12 (Hsa)
- CG34274 (uncharacterized protein): implicated via orthology, IEA based on TTC12 (Hsa)
- CG34297 (uncharacterized protein): implicated via orthology, IEA based on TTC12 (Hsa)
- CG3556 (uncharacterized protein): marker via orthology, IEA based on TCN2 (Hsa)
- CG6980 (uncharacterized protein): implicated via orthology, IEA based on TTC12 (Hsa)
- CG7560 (uncharacterized protein): implicated via orthology, IEA based on MTHFR (Hsa)
- CG7786 (uncharacterized protein): implicated via orthology, IEA based on ces-2 (Cel)
- CG8891 (uncharacterized protein): implicated via orthology, IEA based on ITPA (Hsa)
- CG9095 (uncharacterized protein): marker via orthology, IEA based on CD46 (Hsa)
- CycD (Cyclin D): marker via orthology, IEA based on CCND1 (Hsa)
- Cyp18a1 (Cytochrome P450 18a1): implicated via orthology, IEA based on CYP2B6 (Hsa), CYP2D6 (Hsa)
- Cyp303a1 (Cytochrome P450 303a1): implicated via orthology, IEA based on CYP2B6 (Hsa)
- Cyp305a1 (Cytochrome P450 305a1): implicated via orthology, IEA based on CYP2B6 (Hsa)
- Cyp6a13 (Cytochrome P450 6a13): marker via orthology, IEA based on CYP3A5 (Hsa) | implicated via orthology, IEA based on CYP3A5 (Hsa)
- Cyp6a14 (Cytochrome P450 6a14): marker via orthology, IEA based on CYP3A5 (Hsa) | implicated via orthology, IEA based on CYP3A5 (Hsa)
- Cyp6a16 (Cytochrome P450 6a16): implicated via orthology, IEA based on CYP3A5 (Hsa) | marker via orthology, IEA based on CYP3A5 (Hsa)
- Cyp6a17 (Cytochrome P450 6a17): marker via orthology, IEA based on CYP3A5 (Hsa) | implicated via orthology, IEA based on CYP3A5 (Hsa)
- Cyp6a18 (Cytochrome P450 6a18): implicated via orthology, IEA based on CYP3A5 (Hsa) | marker via orthology, IEA based on CYP3A5 (Hsa)
- Cyp6a19 (Cytochrome P450 6a19): marker via orthology, IEA based on CYP3A5 (Hsa) | implicated via orthology, IEA based on CYP3A5 (Hsa)
- Cyp6a20 (Cytochrome P450 6a20): marker via orthology, IEA based on CYP3A5 (Hsa) | implicated via orthology, IEA based on CYP3A5 (Hsa)
- Cyp6a23 (Cytochrome P450 6a23): marker via orthology, IEA based on CYP3A5 (Hsa) | implicated via orthology, IEA based on CYP3A5 (Hsa)
- Cyp6a8 (Cytochrome P450 6a8): marker via orthology, IEA based on CYP3A5 (Hsa) | implicated via orthology, IEA based on CYP3A5 (Hsa)
- Cyp6a9 (Cytochrome P450 6a9): implicated via orthology, IEA based on CYP3A5 (Hsa) | marker via orthology, IEA based on CYP3A5 (Hsa)
- Cyp6d2 (Cytochrome P450 6d2): marker via orthology, IEA based on CYP3A5 (Hsa) | implicated via orthology, IEA based on CYP3A5 (Hsa)
- Cyp6d4 (Cytochrome P450 6d4): implicated via orthology, IEA based on CYP3A5 (Hsa) | marker via orthology, IEA based on CYP3A5 (Hsa)
- Cyp6g1 (Cytochrome P450 6g1): marker via orthology, IEA based on CYP3A5 (Hsa) | implicated via orthology, IEA based on CYP3A5 (Hsa)
- Cyp6g2 (Cytochrome P450 6g2): marker via orthology, IEA based on CYP3A5 (Hsa) | implicated via orthology, IEA based on CYP3A5 (Hsa)
- Cyp6v1 (Cytochrome P450 6v1): marker via orthology, IEA based on CYP3A5 (Hsa) | implicated via orthology, IEA based on CYP3A5 (Hsa)
- Cyp6w1 (Cytochrome P450 6w1): implicated via orthology, IEA based on CYP3A5 (Hsa) | marker via orthology, IEA based on CYP3A5 (Hsa)
- Cyp9b1 (Cytochrome P450 9b1): implicated via orthology, IEA based on CYP3A5 (Hsa) | marker via orthology, IEA based on CYP3A5 (Hsa)
- Cyp9b2 (Cytochrome P450 9b2): marker via orthology, IEA based on CYP3A5 (Hsa) | implicated via orthology, IEA based on CYP3A5 (Hsa)
- Cyp9c1 (Cytochrome P450 9c1): marker via orthology, IEA based on CYP3A5 (Hsa) | implicated via orthology, IEA based on CYP3A5 (Hsa)
- Cyp9f2 (Cytochrome P450 9f2): implicated via orthology, IEA based on CYP3A5 (Hsa) | marker via orthology, IEA based on CYP3A5 (Hsa)
- Cyp9f3 (Cytochrome P450 9f3): marker via orthology, IEA based on CYP3A5 (Hsa) | implicated via orthology, IEA based on CYP3A5 (Hsa)
- Cyp9h1 (Cytochrome P450 9h1): marker via orthology, IEA based on CYP3A5 (Hsa) | implicated via orthology, IEA based on CYP3A5 (Hsa)
- Dhfr (Dihydrofolate reductase): marker via orthology, IEA based on DHFR (Hsa) | implicated via orthology, IEA based on DHFR (Hsa)
- E(z) (Enhancer of zeste): implicated via orthology, IEA based on Ezh2 (Mmu)
- Ercc1 (Ercc1): implicated via orthology, IEA based on ERCC1 (Hsa)
- Gbeta13F (G protein beta subunit 13F): implicated via orthology, IEA based on GNB1 (Hsa)
- Gpxl (Glutathione peroxidase-like): implicated via orthology, IEA based on GPX1 (Hsa)
- GstT1 (Glutathione S transferase T1): implicated via orthology, IEA based on GSTT1 (Hsa)
- GstT2 (Glutathione S transferase T2): implicated via orthology, IEA based on GSTT1 (Hsa)
- GstT3 (Glutathione S transferase T3): implicated via orthology, IEA based on GSTT1 (Hsa)
- GstT4 (Glutathione S transferase T4): implicated via orthology, IEA based on GSTT1 (Hsa)
- HDAC1 (Histone deacetylase 1): marker via orthology, IEA based on HDAC1 (Hsa), HDAC2 (Hsa)
- HDAC4 (Histone deacetylase 4): marker via orthology, IEA based on HDAC4 (Hsa)
- Hex-A (Hexokinase A): implicated via orthology, IEA based on HK1 (Hsa)
- Hex-C (Hexokinase C): implicated via orthology, IEA based on HK1 (Hsa)
- Hex-t2 (Hexokinase testis 2): implicated via orthology, IEA based on HK1 (Hsa)
- His1:CG31617 (histone H1): implicated via orthology, IEA based on H1-2 (Hsa)
- His1:CG33801 (histone H1): implicated via orthology, IEA based on H1-2 (Hsa)
- His1:CG33804 (histone H1): implicated via orthology, IEA based on H1-2 (Hsa)
- His1:CG33807 (histone H1): implicated via orthology, IEA based on H1-2 (Hsa)
- His1:CG33810 (histone H1): implicated via orthology, IEA based on H1-2 (Hsa)
- His1:CG33813 (histone H1): implicated via orthology, IEA based on H1-2 (Hsa)
- His1:CG33816 (histone H1): implicated via orthology, IEA based on H1-2 (Hsa)
- His1:CG33819 (histone H1): implicated via orthology, IEA based on H1-2 (Hsa)
- His1:CG33822 (histone H1): implicated via orthology, IEA based on H1-2 (Hsa)
- His1:CG33825 (histone H1): implicated via orthology, IEA based on H1-2 (Hsa)
- His1:CG33828 (histone H1): implicated via orthology, IEA based on H1-2 (Hsa)
- His1:CG33831 (histone H1): implicated via orthology, IEA based on H1-2 (Hsa)
- His1:CG33834 (histone H1): implicated via orthology, IEA based on H1-2 (Hsa)
- His1:CG33837 (histone H1): implicated via orthology, IEA based on H1-2 (Hsa)
- His1:CG33840 (histone H1): implicated via orthology, IEA based on H1-2 (Hsa)
- His1:CG33843 (histone H1): implicated via orthology, IEA based on H1-2 (Hsa)
- His1:CG33846 (histone H1): implicated via orthology, IEA based on H1-2 (Hsa)
- His1:CG33849 (histone H1): implicated via orthology, IEA based on H1-2 (Hsa)
- His1:CG33852 (histone H1): implicated via orthology, IEA based on H1-2 (Hsa)
- His1:CG33855 (histone H1): implicated via orthology, IEA based on H1-2 (Hsa)
- His1:CG33858 (histone H1): implicated via orthology, IEA based on H1-2 (Hsa)
- His1:CG33861 (histone H1): implicated via orthology, IEA based on H1-2 (Hsa)
- His1:CG33864 (histone H1): implicated via orthology, IEA based on H1-2 (Hsa)
- HLH3B (Helix loop helix protein 3B): implicated via orthology, IEA based on TAL2 (Hsa)
- hth (homothorax): implicated via orthology, IEA based on CUP9 (Sce)
- Jheh1 (Juvenile hormone epoxide hydrolase 1): implicated via orthology, IEA based on EPHX1 (Hsa)
- Jheh2 (Juvenile hormone epoxide hydrolase 2): implicated via orthology, IEA based on EPHX1 (Hsa)
- Jheh3 (Juvenile hormone epoxide hydrolase 3): implicated via orthology, IEA based on EPHX1 (Hsa)
- Kdm2 (Lysine demethylase 2): marker via orthology, IEA based on KDM2B (Hsa)
- Kdm3 (Lysine demethylase 3): marker via orthology, IEA based on KDM3B (Hsa)
- kon (kon-tiki): marker via orthology, IEA based on CSPG4 (Hsa)
- Mdr49 (Multi drug resistance 49): implicated via orthology, IEA based on ABCB1 (Hsa)
- Mdr50 (Multi drug resistance 50): implicated via orthology, IEA based on ABCB1 (Hsa)
- Mdr65 (Multi drug resistance 65): implicated via orthology, IEA based on ABCB1 (Hsa)
- MRP (Multidrug-Resistance like Protein 1): implicated via orthology, IEA based on ABCC2 (Hsa)
- Myc (Myc): marker via orthology, IEA based on MYC (Hsa)
- N (Notch): implicated via orthology, IEA based on Notch3 (Mmu)
- nbs (nbs): implicated via orthology, IEA based on NBN (Hsa)
- nej (nejire): implicated via orthology, IEA based on CREBBP (Hsa)
- Nos (Nitric oxide synthase): implicated via orthology, IEA based on NOS3 (Hsa)
- Nup214 (Nucleoporin 214kD): implicated via orthology, IEA based on NUP214 (Hsa)
- Pgi (Phosphoglucose isomerase): marker via orthology, IEA based on GPI (Hsa)
- phtm (phantom): implicated via orthology, IEA based on CYP2B6 (Hsa)
- Pten (Phosphatase and tensin homolog): implicated via orthology, IEA based on Pten (Mmu)
- Pvr (PDGF- and VEGF-receptor related): implicated via orthology, IEA based on FLT3 (Hsa)
- Ras85D (Ras oncogene at 85D): implicated via orthology, IEA based on KRAS (Hsa); IEA based on KRAS (Hsa), NRAS (Hsa)
- RhoGAP1A (Rho GTPase activating protein at 1A): implicated via orthology, IEA based on BCR (Hsa)
- sens-2 (senseless-2): marker via orthology, IEA based on GFI1B (Hsa)
- SmE (Small ribonucleoprotein particle protein SmE): marker via orthology, IEA based on SNRPE (Hsa)
- spo (spook): implicated via orthology, IEA based on CYP1A1 (Hsa)
- spok (spookier): implicated via orthology, IEA based on CYP1A1 (Hsa)
- su(r) (suppressor of rudimentary): implicated via orthology, IEA based on DPYD (Hsa)
- sv (shaven): implicated via orthology, IEA based on PAX5 (Hsa)
- TM9SF2 (Transmembrane 9 superfamily protein member 2): marker via orthology, IEA based on TM9SF2 (Hsa)
- trx (trithorax): implicated via orthology, IEA based on Kmt2a (Mmu)
- Ts (Thymidylate synthase): implicated via orthology, IEA based on TYMS (Hsa)
- Utx (Utx histone demethylase): implicated via orthology, IEA based on KDM6A (Hsa)
- vis (vismay): implicated via orthology, IEA based on CUP9 (Sce)
- Xpd (Xeroderma pigmentosum D): implicated via orthology, IEA based on ERCC2 (Hsa)
- XRCC1 (XRCC1): implicated via orthology, IEA based on XRCC1 (Hsa)

Further genes annotated to more specific terms (29):
- CTCF (CTCF)
- CG10863 (uncharacterized protein)
- tbrd-1 (testis-specifically expressed bromodomain containing protein-1)
- RpL5 (Ribosomal protein L5)
- Myb (Myb oncogene-like)
- hop (hopscotch)
- Abl (Abl tyrosine kinase)
- ARY (Aldo-keto reductase on Y)
- RpL10 (Ribosomal protein L10)
- Galphas (G protein alpha subunit s)
- Cph (Chronophage)
- CG9436 (uncharacterized protein)
- Tg (Transglutaminase)
- Btk (Bruton tyrosine kinase)
- Nup98-96 (Nucleoporin 98-96kD)
- knk (knickkopf)
- CG10283 (uncharacterized protein)
- Stat92E (Signal-transducer and activator of transcription protein at 92E)
- fs(1)h (female sterile (1) homeotic)
- p53 (p53)
- RpL11 (Ribosomal protein L11)
- C15 (C15)
- FoxP (Forkhead box P)
- zfh1 (Zn finger homeodomain 1)
- Cont (Contactin)
- Cbl (Cbl proto-oncogene)
- CG34355 (uncharacterized protein)
- Tes (Testin)
- Nop60B (Nucleolar protein at 60B)
